# Arf6 trafficking events

Organism: Mus musculus
Source: NCI-Nature Pathway Interaction Database, Enrichment Map gene sets
Note: members projected from human orthologs

Genes (47):
Acap1, Adrb2, Agtr1a, Arf6, Asap2, Avpr2, Bin1, Cdh1, Cltc, Cpe, Ctnna1, Ctnnb1, Ctnnd1, Dnm2, Exoc1, Exoc2, Exoc3, Exoc4, Exoc5, Exoc6, Exoc7, Ins2, Itga1, Itga10, Itga11,
Itga2, Itga3, Itga4, Itga5, Itga6, Itga7, Itga8, Itga9, Itgav, Itgb1, Klc1, Mapk8ip3, Nme1, Pip5k1c, Pld1, Pld2, Rala, Scamp2, Slc2a4, Spag9, Tshr, Vamp3
